Organism: Sus scrofa
Source: Gene Ontology annotations
Aspect: biological process
Evidence codes: IBA biological aspect of ancestor; IDA direct assay; IEA electronic annotation; ISS sequence or structural similarity

Genes annotated directly (3):
- ACADM (acyl-CoA dehydrogenase medium chain): involved in, IEA; ISS
- HADHA (hydroxyacyl-CoA dehydrogenase trifunctional multienzyme complex subunit alpha): involved in, IEA; IBA
- HADH (hydroxyacyl-CoA dehydrogenase): involved in, IDA PMID:2817332; IBA; IEA

Genes annotated directly: involved in, IEA (15):
- CROT (carnitine O-octanoyltransferase)
- CPT1B (carnitine palmitoyltransferase 1B)
- ACOX3 (acyl-CoA oxidase 3, pristanoyl)
- ACOX2 (acyl-CoA oxidase 2)
- CHKB (choline kinase beta)
- ACADVL (acyl-CoA dehydrogenase very long chain)
- BDH2 (3-hydroxybutyrate dehydrogenase 2)
- CPT1C (carnitine palmitoyltransferase 1C)
- ACOX1 (acyl-CoA oxidase 1)
- CPT1A (carnitine palmitoyltransferase 1A)
- ECH1 (enoyl-CoA hydratase 1)
- ACOXL (acyl-CoA oxidase like)
- PPARD (peroxisome proliferator activated receptor delta)
- HSD17B10 (hydroxysteroid 17-beta dehydrogenase 10)
- MTLN (mitoregulin)

Genes annotated directly: involved in, IBA; IEA (8):
ABCD1, ABCD2, ABCD3, CPT2, DECR1, ECHS1, EHHADH, HSD17B4

Genes annotated directly: involved in, IBA (6):
ABCD4, AUH, ECI1, ECI2, HADHB, PEX2

Further genes annotated to more specific terms (6):
- ETFB (electron transfer flavoprotein subunit beta)
- ACAD11 (acyl-CoA dehydrogenase family member 11)
- ACAD10 (acyl-CoA dehydrogenase family member 10)
- ACADS (acyl-CoA dehydrogenase short chain)
- GCDH (glutaryl-CoA dehydrogenase)
- ACADL (acyl-CoA dehydrogenase long chain)

GO term: fatty acid beta-oxidation
A fatty acid oxidation process that results in the complete oxidation of a long-chain fatty acid. Fatty acid beta-oxidation begins with the addition of coenzyme A to a fatty acid, and occurs by successive cycles of reactions during each of which the fatty acid is shortened by a two-carbon fragment removed as acetyl coenzyme A; the cycle continues until only two or three carbons remain (as acetyl-CoA or propionyl-CoA respectively).
Identifier: GO:0006635
Parent terms: is a fatty acid catabolic process; is a fatty acid oxidation
Child terms with annotated genes: fatty acid beta-oxidation using acyl-CoA dehydrogenase (7); fatty acid beta-oxidation using acyl-CoA oxidase (6)
